GO term: positive regulation of glycolytic process
Species: Bos taurus
Database: Gene Ontology annotations
Description: Any process that activates or increases the frequency, rate or extent of glycolysis.
Identifier: GO:0045821
Synonyms: up regulation of glycolysis; up-regulation of glycolysis; upregulation of glycolysis
Parent terms: is a regulation of glycolytic process; is a positive regulation of purine nucleotide catabolic process; is a positive regulation of carbohydrate metabolic process; is a positive regulation of ATP metabolic process
Regulates: positively regulates glycolytic process
Aspect: biological process
Evidence codes: IEA electronic annotation; ISS sequence or structural similarity

Genes annotated directly (4):
- MLXIPL (MLX interacting protein like): involved in, IEA
- PRXL2C (peroxiredoxin like 2C): involved in, ISS
- IGF1 (insulin like growth factor 1): involved in, IEA
- SRC (SRC proto-oncogene, non-receptor tyrosine kinase): involved in, IEA
